GO term: negative regulation of meiotic nuclear division
Species: Rattus norvegicus
Database: Gene Ontology annotations
Description: Any process that stops, prevents, or reduces the frequency, rate or extent of meiosis.
Identifier: GO:0045835
Synonyms: down regulation of meiosis; down-regulation of meiosis; downregulation of meiosis; negative regulation of meiosis
Parent terms: is a negative regulation of cell cycle process; is a regulation of meiotic nuclear division; is a negative regulation of meiotic cell cycle; is a negative regulation of nuclear division
Regulates: negatively regulates meiotic nuclear division
Child terms with annotated genes: meiotic recombination checkpoint signaling (4)
Aspect: biological process
Evidence codes: IBA biological aspect of ancestor; IEA electronic annotation; IEP expression pattern; ISO sequence orthology

Genes annotated directly (8):
- Dmrt1 (doublesex and mab-3 related transcription factor 1): involved in, IEA; ISO
- Fbxo43 (F-box protein 43): acts upstream of or within, ISO | involved in, IEA; IBA
- Fbxo5 (F-box protein 5): acts upstream of or within, ISO | involved in, IEA
- Lif (LIF, interleukin 6 family cytokine): acts upstream of or within, ISO
- Nanos2 (nanos C2HC-type zinc finger 2): involved in, ISO
- Osm (oncostatin M): acts upstream of or within, ISO
- Prkar1a (protein kinase cAMP-dependent type I regulatory subunit alpha): involved in, IEP PMID:12088872
- Rps6ka2 (ribosomal protein S6 kinase A2): acts upstream of or within, ISO

Further genes annotated to more specific terms (4):
- Hormad1 (HORMA domain containing 1)
- Hormad2 (HORMA domain containing 2)
- Rad1 (RAD1 checkpoint DNA exonuclease)
- Trip13 (thyroid hormone receptor interactor 13)
